Organism: Drosophila melanogaster
Source: FlyBase phenotype annotations (phenotypic class, or the anatomical structure affected)
Further genes annotated only to more specific terms: 758

Genes whose perturbation gives this phenotype (4):
- Ankle2 (Ankle2): Ankle2<A> (somatic clone) PMID:25259927
- Galphao (G protein alpha subunit o): Gαo<007> (ectopic, somatic clone) PMID:16617104; Gαo<007> (somatic clone) PMID:16617104
- strat (stratum): strat<CRISPR> (P-stage, somatic clone) PMID:29967125
- Su(H) (Suppressor of Hairless): Su(H)<16> (P-stage, somatic clone) PMID:9518521; Su(H)<T4> (P-stage, somatic clone) PMID:9518521

Phenotype: sensory organ cell
Any somatic cell (FBbt:00100318) that overlaps some sense organ (FBbt:00005155).
Identifier: FBbt:00005163
Parent terms: is a somatic cell
Child terms with annotated genes: cone cell (88); pigment cell (275); ocellar retinula cell (11); scolopale cell (4); scolopidial ligament cell (2); chordotonal neuron (50); eyelet photoreceptor cell (1); dendritic cap cell (4); eye photoreceptor cell (426); lch5 cap attachment cell (2); lch5 ligament attachment cell (4); interommatidial cell (80); photoreceptor cell of Bolwig organ (2); eo sensory organ accessory cell (61); adult antennal sensory neuron (51); external sense organ sensory neuron (76)
